Set: CGS 15943
Species: Homo sapiens
Database: Harmonizome dataset DGIdb Drug Targets 2026
Link: https://dgidb.org/results?searchType=drug&searchTerms=CGS 15943
Set type: drug
Association: protein-drug associations by data aggregation and curation
Measurement: association by data aggregation

Genes (11):
- APOBEC3G (apolipoprotein B mRNA editing enzyme catalytic subunit 3G)
- ADORA2B (adenosine A2b receptor)
- ADORA1 (adenosine A1 receptor)
- ADORA3 (adenosine A3 receptor)
- ADORA2A (adenosine A2a receptor)
- MPHOSPH8 (M-phase phosphoprotein 8)
- HIF1A (hypoxia inducible factor 1 subunit alpha)
- MTOR (mechanistic target of rapamycin kinase)
- DRD1 (dopamine receptor D1)
- CYP1A2 (cytochrome P450 family 1 subfamily A member 2)
- EHMT2 (euchromatic histone lysine methyltransferase 2)
